# Schwann cell differentiation

Organism: Danio rerio
Source: Gene Ontology annotations
Aspect: biological process
Evidence codes: IEA electronic annotation; IMP mutant phenotype; ISS sequence or structural similarity

The process in which a relatively unspecialized cell acquires the specialized features of a Schwann cell. Schwann cells are found in the peripheral nervous system, where they insulate neurons and axons, and regulate the environment in which neurons function.

Genes annotated directly (5):
- slc16a2 (solute carrier family 16 member 2): acts upstream of or within, IMP PMID:27664134
- adgrg6 (adhesion G protein-coupled receptor G6): involved in, ISS; IEA
- nsfa (N-ethylmaleimide-sensitive factor a): acts upstream of or within, IMP PMID:16875686
- erbb3b (erb-b2 receptor tyrosine kinase 3b): acts upstream of or within, IMP PMID:16875686
- gle1 (GLE1 RNA export mediator): acts upstream of or within, IMP PMID:26921650

Further genes annotated to more specific terms (10):
adcy6a adcy6b adgrg1 chd7 dock1 il7r lama2 nkx2.2a pard3ab ypel3

Identifier: GO:0014037
Parent terms: is a glial cell differentiation; part of peripheral nervous system development
Child terms with annotated genes: Schwann cell development (14)
